Gene list: prame
Species: Homo sapiens
Database: Harmonizome dataset GeneRIF Biological Term Annotations
Description: preferentially expressed antigen in melanoma. This gene encodes an antigen that is preferentially expressed in human melanomas and that is recognized by cytolytic T lymphocytes. It is not expressed in normal tissues, except testis. The encoded protein acts as a repressor of retinoic acid receptor, and likely confers a growth advantage to cancer cells via this function. Alternative splicing results in multiple transcript variants. [provided by RefSeq, Apr 2014] (NCBI Entrez Gene Database, 23532)
Set type: biological term
Association: gene-biological term associations from literature-supported statements describing functions of genes
Measurement: association by literature curation

Genes (17):
PHACTR3, H3-4, CDH12, STEAP1, PRAME, TRG, TRD, CLU, E2F4, CUL2, WT1, TNFSF10, CAPG, ITGB3, ELOC, CSPG4, CTAG2
